KLF10 (KLF transcription factor 10)
Homo sapiens, ChEA3 tissue library, circulatory

Content: genes co-expressed with the factor in samples of this tissue

Co-expressed genes (300):
CD83, NFKBIA, MTCO2P2, GADD45B, LY86, FTLP2, FTLP5, CA2, SPP1, HCAR3, RP11-251G23.2, ARC, CCL3L3, FCER1G, APOC1, HIGD1B, RP11-686D22.10, NACA3P, TIMM8BP2, RP11-368J21.3, HSPE1P3, DNAJB1, AK6, TRAV6, AC109638.1,
HES1, KRTAP3-2, RP11-294J22.5, UNCX, HMGB1P21, BCL2A1, CD300LF, TM4SF19-DYNLT2B, TXNP3, HLA-DRB7, RP11-361A23.2, CAMTA1, MAP3K8, ZFAND2A, CCL3, CCL3L1, TYROBP, SNX10, FTLP8, DPYS, ZNHIT1P1, FOLR2, HSPE1P1, SLC4A10, EAF2,
HSPE1P4, MTCYBP4, CLLU1-AS1, CXCL2, CCL18, CD80, HMGB1P3, RP11-758G22.1, RP11-692N5.2, CXCL3, HES5, TRGC2, NRBF2P3, CCL20, ATP5PF, CD300LB, PLA2G7, RPS7P3, G0S2, MOGAT1, IGFLR1, IGSF6, MMP12, FOS, NR4A2,
RP11-471J7.1, CCRL2, CH17-8C20.5, NCF4, ID2, TMEM70, FTL, FTLP3, TXN, SLAMF7, CCDC152, CAGE1, MRPS36P1, MMP9, MTND1P23, MAP1LC3B2, OSM, VMO1, HEY1, DLX5, CCL4, HSPA1A, HSPA6, XCL2, MFSD2A,
RP3-369A17.6, GNLY, ICAM4, RPS23P8, RP11-12A2.1, CALHM6, TMEM26, AURKC, ZNF177, LY96, CHCHD2P4, NDUFC2-KCTD14, IGHVII-30-43, KMO, FTLP15, MS4A4A, C1QA, APOE, HLA-DRB3, CTD-3148I10.9, HLA-DMA, TRBV20-1, WTAP, DNAJC19P9, FAM177A1P1,
CDH16, CTC-554D6.1, RP11-807C20.2, PSMC1P5, CSTB, TRBC1, CCR5, CCNHP1, TM4SF19, GCHFR, POMP, KLRB1, HCAR2, THEMIS, TIPARP, TREM2, PLEK, TRGC1, RPS27P27, TMIGD3, SPHAR, IFI30, CTSS, UTS2, CHURC1-FNTB,
ELOC, GMFG, HLA-DRB1, AIF1, RSRC2, RP11-134E15.2, PLAUR, IBSP, BIRC3, AQP9, LRRC69, SLC22A1, DDX43, AC006978.6, RP11-456P18.2, FAM170B, HLA-DRB5, ELOCP21, ANKRD49, SDS, RP4-758J24.4, RPL23AP93, RP11-496I2.4, RP11-817O13.1, FTLP1,
KRT17, RPL7P51, TRAC, EIF4A3, NDUFB4P11, RGS17P1, CTBP2P1, CEP19, CD8A, RP4-765C7.2, ATF3, SEC63P1, RP11-419L20.2, RP4-591B8.2, RPL5P34, TRDC, PTS, MREG, RP11-65B23.3, COX17, TRAPPC2B, PRR13P7, TNF, ATP6V1G1, RPLP1P11,
TRAV4, RPL21P38, ATP5MK, CD3D, C1orf54, OSER1, AMD1P2, NMB, FTLP14, PILRA, RP11-361M10.4, ZNF267, RP11-74C1.2, RP3-486I3.4, MTCO1P40, CTD-2207L17.1, EGR1, MTND1P5, LCK, RP11-366I13.3, MMP7, NDUFB2, GCNA, DLEU7, BAALC,
RPS2P1, ECRG4, KCNE2, SLC31A2, PSME2, RP11-30B1.1, RP11-422P24.9, RPRM, DLGAP2, RPL36AL, AC009502.1, RP11-32B5.1, SIGLEC5, NHLH2, LAMTOR5, TRAT1, DNAI2, RP11-34P1.2, DNAI7, ZCCHC10, RP11-404F10.6, LEKR1, POLR3GP2, CTD-2396E7.7, RP11-767C6.1,
CTD-2552B11.3, SEC63P2, NCR3, RP3-365I19.2, IL20, RP11-91J3.1, CTD-2062F14.2, TMEM176B, RP11-561B11.1, CHIT1, CSF2, SLAMF1, AC103563.2, ST18, RP1-96H9.5, RP11-794C22.2, ELL2P2, IGHV1OR15-1, RP11-294C11.4, OTOA, B3GNTL1P1, RP11-119J18.1, RP11-134L4.2, TTC32, HEXIM1,
TRAJ34, RP11-804M7.2, MTND6P11, TIMCCP1, RP11-23B5.2, RP1-90J20.10, PRELID2P1, IZUMO3, NDUFAF4P1, SPAG6, DUSP2, AL139333.1, RPL7P53, AC008984.6, CTB-161J7.1, TOMM20P2, RP4-810F7.1, LLPAC-136A2.1, LL22NC03-24A12.9, RPL21P12, TNFSF14, TRIM80P, RP11-115N12.1, CCDC110, RWDD4P2
